negative regulation of endocytic recycling
Xenopus laevis, Gene Ontology annotations

Any process that stops, prevents or reduces the frequency, rate or extent of endocytic recycling.

Identifier: GO:2001136
Parent terms: is a negative regulation of intracellular transport; is a regulation of endocytic recycling
Regulates: negatively regulates endocytic recycling
Aspect: biological process
Evidence codes: ISS sequence or structural similarity

Genes annotated directly (1):
- mtmr4.L (myotubularin related protein 4 L homeolog): acts upstream of or within, ISS
